Organism: Homo sapiens
Source: Orphanet rare diseases and associated genes

Associated genes (1):
- NKX2-5 (NK2 homeobox 5): disease-causing germline mutation(s), PMID:19049681 PMID:18375255

Disease: Atrial septal defect-atrioventricular conduction defects syndrome
An extremely rare genetic congenital heart disease characterized by the presence of atrial septal defect, mostly of the ostium secundum type, associated with conduction anomalies like atrioventricular block, atrial fibrillation or right bundle branch block.
Identifier: ORPHA:1479
Parent terms: is a Genetic cardiac rhythm disease; is a Rare syndrome with cardiac malformations
